# Mast-Cell Sarcoma

Organism: Homo sapiens
Source: Harmonizome dataset DisGeNET Gene-Disease Associations
Set type: disease
Association: gene-disease associations curated from genetic association studies
Measurement: genetic association by data aggregation from genome-wide association and other genetic association studies

Genes (26):
- ASL (argininosuccinate lyase)
- BACE1 (beta-secretase 1)
- CAT (catalase)
- CCKBR (cholecystokinin B receptor)
- CCL11 (C-C motif chemokine ligand 11)
- COL17A1 (collagen type XVII alpha 1 chain)
- CXCL11 (C-X-C motif chemokine ligand 11)
- CXCL9 (C-X-C motif chemokine ligand 9)
- CYP24A1 (cytochrome P450 family 24 subfamily A member 1)
- CYP2D6 (cytochrome P450 family 2 subfamily D member 6 (gene/pseudogene))
- FBXO42 (F-box protein 42)
- IFNA6 (interferon alpha 6)
- IL4R (interleukin 4 receptor)
- KIT (KIT proto-oncogene, receptor tyrosine kinase)
- LAD1 (ladinin 1)
- NOS1 (nitric oxide synthase 1)
- NOS2 (nitric oxide synthase 2)
- OPN1SW (opsin 1, short wave sensitive)
- PODXL (podocalyxin like)
- PVR (PVR cell adhesion molecule)
- REM1 (RRAD and GEM like GTPase 1)
- SOD2 (superoxide dismutase 2)
- TNFRSF8 (TNF receptor superfamily member 8)
- TPSD1 (tryptase delta 1)
- TWIST1 (twist family bHLH transcription factor 1)
- VDR (vitamin D receptor)

Link: https://www.disgenet.org/browser/0/1/0/C0036221
